# CsrA iModulon

Organism: Escherichia coli K-12 MG1655
Source: iModulonDB, dataset modulome
Method: independent component analysis of an RNA expression compendium
Expression variance explained: 0.22%

Member genes:
- nhaR (b0020): DNA-binding transcriptional activator NhaR [Transcription]
- leuO (b0076): DNA-binding transcriptional dual regulator LeuO [Transcription]
- mmuM (b0261): homocysteine S-methyltransferase [Amino acid transport and metabolism]
- yajI (b0412): putative lipoprotein YajI [Cell wall/membrane/envelope biogenesis]
- ybaV (b0442): helix-hairpin-helix 3 family protein [Replication, recombination and repair]
- ybaQ (b0483): putative DNA-binding transcriptional regulator YbaQ [Transcription]
- ybbJ (b0488): NfeD-like family protein [Post-translational modification, protein turnover,and chaperones]
- qmcA (b0489): PHB domain-containing protein [Post-translational modification, protein turnover,and chaperones]
- uspG (b0607): universal stress protein G [Signal transduction mechanisms]
- pgm (b0688): phosphoglucomutase [Carbohydrate transport and metabolism]
- ltaE (b0870): low-specificity L-threonine aldolase [Amino acid transport and metabolism]
- ompF (b0929): outer membrane porin F [Cell wall/membrane/envelope biogenesis]
- elfA (b0938): putative laminin-binding fimbrial subunit [Cell motility]
- pgaD (b1021): poly-N-acetyl-D-glucosamine synthase subunit PgaD [Function unknown]
- pgaC (b1022): poly-N-acetyl-D-glucosamine synthase subunit PgaC [Cell wall/membrane/envelope biogenesis]
- pgaB (b1023): poly-beta-1,6-N-acetyl-D-glucosamine N-deacetylase and beta-1,6 glycoside hydrolase [Cell wall/membrane/envelope biogenesis]
- pgaA (b1024): partially deacetylated poly-beta-1,6-N-acetyl-D-glucosamine outer membrane porin [Function unknown]
- dgcT (b1025): putative diguanylate cyclase DgcT [Signal transduction mechanisms]
- ymdA (b1044): uncharacterized protein YmdA
- ycjN (b1310): putative ABC transporter periplasmic binding protein YcjN [Carbohydrate transport and metabolism]
- ycjQ (b1313): putative zinc-binding dehydrogenase YcjQ [Amino acid transport and metabolism]
- ycjR (b1314): putative ketohexose-3-epimerase YcjR [Carbohydrate transport and metabolism]
- uspE (b1333): universal stress protein with a role cellular motility [Signal transduction mechanisms]
- uspF (b1376): nucleotide binding filament protein [Signal transduction mechanisms]
- mokB (b1420): putative regulatory protein MokB
- ydcY (b1446): DUF2526 domain-containing protein YdcY [Function unknown]
- dgcZ (b1535): diguanylate cyclase DgcZ [Signal transduction mechanisms]
- flxA (b1566): Qin prophage; protein FlxA
- speG (b1584): spermidine N-acetyltransferase [Translation, ribosomal structure and biogenesis]
- malY (b1622): negative regulator of MalT activity/cystathionine beta-lyase [Amino acid transport and metabolism]
- gstA (b1635): glutathione S-transferase GstA [Post-translational modification, protein turnover,and chaperones]
- chbB (b1738): N,N'-diacetylchitobiose-specific PTS enzyme IIB component [Carbohydrate transport and metabolism]
- torZ (b1872): trimethylamine N-oxide reductase 2 [Energy production and conversion]
- ftnB (b1902): putative ferritin-like protein [Inorganic ion transport and metabolism]
- yehR (b2123): DUF1307 domain-containing lipoprotein YehR [Function unknown]
- nudI (b2251): pyrimidine deoxynucleotide diphosphatase NudI [Replication, recombination and repair]
- yfeC (b2398): putative DNA-binding transcriptional regulator YfeC [Replication, recombination and repair]
- yfeD (b2399): putative DNA-binding transcriptional regulator YfeD [Replication, recombination and repair]
- ucpA (b2426): putative oxidoreductase [Lipid transport and metabolism]
- intA (b2622): CP4-57 prophage; integrase [Replication, recombination and repair]
- fucO (b2799): L-1,2-propanediol oxidoreductase [Energy production and conversion]
- ygeI (b2853): protein YgeI
- ansB (b2957): L-asparaginase 2 [Amino acid transport and metabolism]
- yqiK (b3051): protein YqiK [Function unknown]
- yqjC (b3097): DUF1090 domain-containing protein YqjC [Function unknown]
- yhaL (b3107): uncharacterized protein YhaL
- yhbS (b3156): putative acyltransferase with acyl-CoA N-acyltransferase domain [Function unknown]
- yhbT (b3157): SCP2 domain-containing protein YhbT [Lipid transport and metabolism]
- yrbL (b3207): protein kinase-like domain-containing protein YrbL [Transcription]
- yhfL (b3369): DUF4223 domain-containing lipoprotein YhfL [Function unknown]
- glgP (b3428): glycogen phosphorylase [Carbohydrate transport and metabolism]
- glgA (b3429): glycogen synthase [Nucleotide transport and metabolism]
- glgC (b3430): glucose-1-phosphate adenylyltransferase [Nucleotide transport and metabolism]
- glgX (b3431): limit dextrin alpha-1,6-glucohydrolase [Carbohydrate transport and metabolism]
- glgB (b3432): 1,4-alpha-glucan branching enzyme [Carbohydrate transport and metabolism]
- rbbA (b3486): ribosome-associated ATPase [Defense mechanisms]
- yhiI (b3487): putative membrane fusion protein YhiI [Cell wall/membrane/envelope biogenesis]
- yiiG (b3896): DUF3829 domain-containing lipoprotein YiiG [Function unknown]
- proP (b4111): osmolyte:H(+) symporter ProP [Amino acid transport and metabolism]
- dcuA (b4138): C4-dicarboxylate transporter DcuA [Function unknown]
- aspA (b4139): aspartate ammonia-lyase [Amino acid transport and metabolism]
- yjeJ (b4145): protein YjeJ [Function unknown]
- yjfI (b4181): conserved protein YjfI [Function unknown]
- yjfJ (b4182): putative transcriptional regulator effector protein [Transcription]
- ymjB (b4524): pseudo

Regulator: CsrA
Function: Glycogen biosynthesis and degradation; biofilm formation; central carbon metabolism
Category: Carbon Metabolism
Overlap with the known regulon: precision 15%, recall 48%
